DNA topoisomerase activity
Homo sapiens, Gene Ontology annotations

Catalysis of the transient cleavage and passage of individual DNA strands or double helices through one another, resulting a topological transformation in double-stranded DNA.

Identifier: GO:0003916
Parent terms: is a nucleic acid conformation isomerase activity; is a catalytic activity, acting on DNA
Child terms with annotated genes: DNA topoisomerase type I (single strand cut, ATP-independent) activity (4); DNA topoisomerase type II (double strand cut, ATP-hydrolyzing) activity (3)
Aspect: molecular function
Evidence codes: IEA electronic annotation; TAS traceable author statement

Genes annotated directly (2):
- TOP3A (DNA topoisomerase III alpha): enables, IEA
- TOP3B (DNA topoisomerase III beta): enables, TAS PMID:9786843; IEA

Further genes annotated to more specific terms (5):
- SPO11 (SPO11 initiator of meiotic double strand breaks)
- TOP1 (DNA topoisomerase I)
- TOP1MT (DNA topoisomerase I mitochondrial)
- TOP2A (DNA topoisomerase II alpha)
- TOP2B (DNA topoisomerase II beta)
